# hydrocodone pharmacodynamics pathway

Organism: Homo sapiens
Source: Rat Genome Database Pathway Ontology annotations
Evidence codes: EXP inferred from experiment

The pathway of hydrocodone-target interaction and of the biochemical or physiological responses to drug. It primarily acts on the mu-opioid receptor. Genetic variations can cause differences in the response of the organism to the drug.

Genes annotated directly: EXP from SMPDB (30):
- ADRA1A (adrenoceptor alpha 1A)
- ATP1A1 (ATPase Na+/K+ transporting subunit alpha 1)
- ATP1A2 (ATPase Na+/K+ transporting subunit alpha 2)
- ATP1A3 (ATPase Na+/K+ transporting subunit alpha 3)
- ATP1A4 (ATPase Na+/K+ transporting subunit alpha 4)
- ATP1B1 (ATPase Na+/K+ transporting subunit beta 1)
- ATP1B2 (ATPase Na+/K+ transporting subunit beta 2)
- ATP1B3 (ATPase Na+/K+ transporting subunit beta 3)
- ATP1B4 (ATPase Na+/K+ transporting family member beta 4)
- CACNA1A (calcium voltage-gated channel subunit alpha1 A)
- CACNA2D2 (calcium voltage-gated channel auxiliary subunit alpha2delta 2)
- CACNB1 (calcium voltage-gated channel auxiliary subunit beta 1)
- CHRNA4 (cholinergic receptor nicotinic alpha 4 subunit)
- CHRNB2 (cholinergic receptor nicotinic beta 2 subunit)
- DRD1 (dopamine receptor D1)
- FXYD2 (FXYD domain containing ion transport regulator 2)
- GRIN1 (glutamate ionotropic receptor NMDA type subunit 1)
- GRIN2A (glutamate ionotropic receptor NMDA type subunit 2A)
- GRIN3A (glutamate ionotropic receptor NMDA type subunit 3A)
- HTR1A (5-hydroxytryptamine receptor 1A)
- KCND2 (potassium voltage-gated channel subfamily D member 2)
- KCNIP2 (potassium voltage-gated channel interacting protein 2)
- OPRM1 (opioid receptor mu 1)
- PCSK2 (proprotein convertase subtilisin/kexin type 2)
- POMC (proopiomelanocortin)
- SCN10A (sodium voltage-gated channel alpha subunit 10)
- SCN1B (sodium voltage-gated channel beta subunit 1)
- SLC6A2 (solute carrier family 6 member 2)
- SLC6A3 (solute carrier family 6 member 3)
- SLC6A4 (solute carrier family 6 member 4)

Identifier: PW:0002452
Parent terms: is a hydrocodone drug pathway
